ztf-16 (Zinc finger protein ztf-16)
Caenorhabditis elegans, TFLink, small- and large-scale evidence

Targets (16):
atad-3, cdc-48.1, cyc-2.1, ears-2, emb-1, idhg-1, mlcd-1, mrps-28, nrde-2, plrg-1, prp-19, rpl-15, rpl-18A, spcs-3, sre-1, tasp-1
